Organism: Caenorhabditis elegans
Source: WormEnrichr library Coexpression Predicted GO Biological Process 2018
Set type: genes predicted for the term from their co-expression with genes already linked to it

Genes (83):
acin-1 apc-11 arx-7 B0336.13 bir-1 bub-3 bud-31 C18A3.3 C43E11.9 cdl-1 cfim-1 cks-1 crn-1 csc-1 csn-5 cyn-10 dad-1 dpy-30 dscc-1 elof-1 emg-1 F22B5.10 F29A7.6 F53E10.6 fndc-1
garr-1 gfl-1 ham-3 hel-1 hpl-2 hrpa-1 hsb-1 kbp-2 lin-37 lin-54 lsm-1 lsm-4 lsm-5 lsm-6 mag-1 memb-1 mis-12 mog-2 mog-3 mrg-1 mrps-16 nono-1 npp-18 pen-2 pig-1
pmlr-1 pole-4 psf-1 rnp-2 rnp-4 rnp-5 rnp-7 rpa-2 rsp-2 rsp-4 rsp-5 rsp-6 rsp-8 sam-4 sftb-6 skp-1 snfc-5 snr-3 snr-4 snr-5 snr-6 snrp-3 snu-13 ssup-72 swsn-2.2
taf-10 taf-13 taf-6.1 tipn-1 vps-2 W09G3.8 Y48A6B.3 zipt-2.4

Gene set: positive regulation of translation (GO:0045727)
